Organism: Homo sapiens
Source: GTRD 20.06 (part 7 of 10)
Method: at least one ChIP-seq meta-cluster of the factor in the promoter, -1000 to +100 bp from the transcription start site

Bound genes, continued:
LILRA1 LILRA2 LILRA4 LILRB3 LILRB4 LIMA1 LIMCH1 LIMD1 LIMD2 LIME1 LIMK1 LIMK2 LIMS1 LIMS1-AS1 LIMS2 LIN28B LIN28B-AS1 LIN37 LIN52 LIN54 LIN7B LIN7C LIN9 LINC-PINT LINC00028
LINC00052 LINC00112 LINC00114 LINC00160 LINC00161 LINC00163 LINC00173 LINC00174 LINC00184 LINC00207 LINC00208 LINC00216 LINC00229 LINC00240 LINC00243 LINC00244 LINC00261 LINC00272 LINC00283 LINC00293 LINC00303 LINC00304 LINC00308 LINC00310 LINC00316
LINC00323 LINC00324 LINC00327 LINC00330 LINC00334 LINC00336 LINC00339 LINC00343 LINC00347 LINC00364 LINC00365 LINC00382 LINC00397 LINC00410 LINC00426 LINC00452 LINC00454 LINC00457 LINC00459 LINC00460 LINC00466 LINC00467 LINC00471 LINC00472 LINC00473
LINC00474 LINC00477 LINC00479 LINC00484 LINC00486 LINC00494 LINC00499 LINC00501 LINC00504 LINC00506 LINC00507 LINC00513 LINC00515 LINC00517 LINC00533 LINC00536 LINC00539 LINC00540 LINC00543 LINC00547 LINC00550 LINC00561 LINC00563 LINC00574 LINC00578
LINC00589 LINC00592 LINC00601 LINC00602 LINC00605 LINC00607 LINC00609 LINC00612 LINC00613 LINC00615 LINC00619 LINC00620 LINC00626 LINC00629 LINC00632 LINC00635 LINC00639 LINC00641 LINC00652 LINC00656 LINC00662 LINC00665 LINC00667 LINC00668 LINC00670
LINC00680 LINC00687 LINC00689 LINC00703 LINC00705 LINC00706 LINC00707 LINC00708 LINC00836 LINC00837 LINC00838 LINC00839 LINC00847 LINC00852 LINC00853 LINC00856 LINC00857 LINC00862 LINC00863 LINC00867 LINC00869 LINC00870 LINC00877 LINC00879 LINC00881
LINC00885 LINC00886 LINC00892 LINC00896 LINC00898 LINC00901 LINC00906 LINC00908 LINC00910 LINC00911 LINC00917 LINC00921 LINC00922 LINC00924 LINC00929 LINC00933 LINC00939 LINC00940 LINC00941 LINC00954 LINC00957 LINC00958 LINC00960 LINC00964 LINC00968
LINC00970 LINC00972 LINC00973 LINC00974 LINC00989 LINC00993 LINC00996 LINC01003 LINC01007 LINC01010 LINC01011 LINC01012 LINC01013 LINC01016 LINC01018 LINC01022 LINC01028 LINC01047 LINC01053 LINC01069 LINC01072 LINC01074 LINC01089 LINC01090 LINC01091
LINC01093 LINC01098 LINC01101 LINC01102 LINC01108 LINC01109 LINC01111 LINC01115 LINC01116 LINC01117 LINC01121 LINC01124 LINC01126 LINC01128 LINC01132 LINC01133 LINC01134 LINC01139 LINC01140 LINC01142 LINC01143 LINC01144 LINC01145 LINC01152 LINC01153
LINC01159 LINC01163 LINC01164 LINC01176 LINC01179 LINC01198 LINC01203 LINC01204 LINC01205 LINC01206 LINC01209 LINC01210 LINC01214 LINC01215 LINC01217 LINC01221 LINC01227 LINC01228 LINC01229 LINC01234 LINC01235 LINC01239 LINC01241 LINC01251 LINC01252
LINC01255 LINC01258 LINC01260 LINC01264 LINC01270 LINC01271 LINC01273 LINC01275 LINC01276 LINC01278 LINC01280 LINC01283 LINC01285 LINC01287 LINC01291 LINC01293 LINC01300 LINC01303 LINC01305 LINC01307 LINC01315 LINC01336 LINC01337 LINC01339 LINC01342
LINC01347 LINC01348 LINC01350 LINC01353 LINC01354 LINC01356 LINC01359 LINC01360 LINC01361 LINC01363 LINC01366 LINC01376 LINC01392 LINC01399 LINC01402 LINC01409 LINC01410 LINC01411 LINC01426 LINC01427 LINC01429 LINC01431 LINC01433 LINC01435 LINC01436
LINC01443 LINC01444 LINC01451 LINC01455 LINC01460 LINC01465 LINC01470 LINC01479 LINC01480 LINC01482 LINC01483 LINC01484 LINC01485 LINC01487 LINC01495 LINC01497 LINC01499 LINC01503 LINC01504 LINC01506 LINC01507 LINC01508 LINC01513 LINC01520 LINC01524
LINC01526 LINC01531 LINC01535 LINC01537 LINC01547 LINC01549 LINC01550 LINC01553 LINC01555 LINC01558 LINC01559 LINC01562 LINC01563 LINC01564 LINC01566 LINC01567 LINC01569 LINC01572 LINC01584 LINC01585 LINC01586 LINC01591 LINC01592 LINC01600 LINC01605
LINC01606 LINC01607 LINC01609 LINC01611 LINC01613 LINC01614 LINC01619 LINC01623 LINC01629 LINC01635 LINC01637 LINC01638 LINC01639 LINC01640 LINC01664 LINC01671 LINC01679 LINC01682 LINC01686 LINC01687 LINC01694 LINC01695 LINC01697 LINC01699 LINC01703
LINC01704 LINC01707 LINC01708 LINC01730 LINC01736 LINC01739 LINC01745 LINC01748 LINC01750 LINC01755 LINC01758 LINC01767 LINC01770 LINC01775 LINC01776 LINC01778 LINC01779 LINC01780 LINC01781 LINC01787 LINC01788 LINC01800 LINC01802 LINC01805 LINC01812
LINC01816 LINC01819 LINC01820 LINC01823 LINC01825 LINC01826 LINC01827 LINC01829 LINC01833 LINC01843 LINC01844 LINC01852 LINC01856 LINC01864 LINC01870 LINC01875 LINC01884 LINC01886 LINC01888 LINC01895 LINC01898 LINC01902 LINC01907 LINC01910 LINC01914
LINC01915 LINC01922 LINC01923 LINC01926 LINC01929 LINC01931 LINC01932 LINC01940 LINC01943 LINC01944 LINC01960 LINC01962 LINC01968 LINC01970 LINC01972 LINC01978 LINC01979 LINC01985 LINC01987 LINC01989 LINC01990 LINC01993 LINC02003 LINC02009 LINC02010
LINC02013 LINC02014 LINC02015 LINC02018 LINC02023 LINC02024 LINC02026 LINC02028 LINC02029 LINC02037 LINC02044 LINC02052 LINC02055 LINC02056 LINC02057 LINC02068 LINC02069 LINC02090 LINC02093 LINC02098 LINC02099 LINC02102 LINC02103 LINC02104 LINC02111
LINC02112 LINC02114 LINC02115 LINC02118 LINC02122 LINC02124 LINC02126 LINC02130 LINC02138 LINC02139 LINC02150 LINC02153 LINC02159 LINC02166 LINC02167 LINC02168 LINC02169 LINC02172 LINC02174 LINC02175 LINC02192 LINC02193 LINC02200 LINC02201 LINC02202
LINC02209 LINC02210 LINC02210-CRHR1 LINC02212 LINC02217 LINC02223 LINC02225 LINC02226 LINC02227 LINC02230 LINC02236 LINC02239 LINC02240 LINC02241 LINC02242 LINC02243 LINC02244 LINC02245 LINC02253 LINC02256 LINC02257 LINC02259 LINC02261 LINC02265 LINC02268
LINC02272 LINC02274 LINC02275 LINC02276 LINC02280 LINC02281 LINC02284 LINC02285 LINC02288 LINC02289 LINC02292 LINC02293 LINC02299 LINC02303 LINC02316 LINC02321 LINC02323 LINC02328 LINC02331 LINC02343 LINC02345 LINC02347 LINC02352 LINC02356 LINC02360
LINC02361 LINC02363 LINC02366 LINC02371 LINC02372 LINC02375 LINC02377 LINC02380 LINC02386 LINC02387 LINC02388 LINC02391 LINC02395 LINC02396 LINC02404 LINC02408 LINC02410 LINC02412 LINC02418 LINC02429 LINC02432 LINC02434 LINC02449 LINC02453 LINC02454
LINC02458 LINC02461 LINC02464 LINC02465 LINC02466 LINC02471 LINC02473 LINC02482 LINC02498 LINC02502 LINC02511 LINC02518 LINC02522 LINC02523 LINC02530 LINC02532 LINC02535 LINC02540 LINC02541 LINC02542 LINC02545 LINC02547 LINC02549 LINC02550 LINC02552
LINC02554 LINC02569 LINC02571 LINC02572 LINC02577 LINC02579 LINC02582 LINC02583 LINC02587 LINC02593 LINC02594 LINC02608 LINC02609 LINC02611 LINC02613 LINC02614 LINC02615 LINC02620 LINC02623 LINC02642 LINC02643 LINC02652 LINC02658 LINC02662 LINC02683
LINC02688 LINC02693 LINC02703 LINC02709 LINC02714 LINC02716 LINC02722 LINC02723 LINC02724 LINC02727 LINC02728 LINC02731 LINC02733 LINC02734 LINC02735 LINC02739 LINC02742 LINC02747 LINC02749 LINC02756 LINC02757 LINC02762 LINC02764 LINC02774 LINC02777
LINC02783 LINC02798 LINC02800 LINC02803 LINC02815 LINC02831 LINC02833 LINC02839 LINC02840 LINC02841 LINC02843 LINC02844 LINC02845 LINC02846 LINC02851 LINC02863 LINC02868 LINC02869 LINC02870 LINC02872 LINC02873 LINC02875 LINC02880 LINC02882 LINC02884
LINC02889 LINC02897 LINC02901 LINC02902 LINC02906 LINC02909 LINC02912 LINC02915 LINC02925 LINC02932 LINC02941 LINC02944 LINC02945 LINC02950 LINC02951 LINC02957 LINC02958 LINC02965 LINC02980 LINC02981 LINC02982 LINC02983 LINC02984 LINC02985 LINC02987
LINC02997 LINC03002 LINC03007 LINC03008 LINC03009 LINC03011 LINC03012 LINC03013 LINC03014 LINC03015 LINC03016 LINC03017 LINC03019 LINC03023 LINC03033 LINC03034 LINC03036 LINC03040 LINC03041 LINC03048 LINC03050 LINC03052 LINC03057 LINC03062 LINC03063
LINC03064 LINC03065 LINC03084 LINC03099 LINC03100 LINC03106 LINC03107 LINC03110 LINC03121 LINC03122 LINC03125 LINC03126 LINC03133 LINC03135 LINC03140 LINC03143 LINC03146 LINC03224 LINC03227 LINC03235 LINGO1 LINGO3 LINS1 LIPA LIPC
LIPC-AS1 LIPE LIPF LIPG LIPH LIPT1 LIPT2 LIPT2-AS1 LITAF LITATS1 LIX1L LIX1L-AS1 LL0XNC01-250H12.3 LLGL1 LLGL2 LLPH LLPH-DT LMAN1 LMAN1L LMAN2 LMAN2L LMBR1 LMBR1L LMBRD1 LMBRD2
LMCD1 LMF1 LMF1-AS1 LMF2 LMLN LMNA LMNB1 LMNB1-DT LMNB2 LMNTD1 LMNTD2 LMO2 LMO3 LMO4 LMO7 LMO7-AS1 LMOD1 LMOD2 LMTK1 LMTK2 LMTK3 LMX1B LMX1B-DT LNC-LBCS LNC-RHL1
LNCATV LNCBRM LNCMB1 LNCOC1 LNCOG LNCTAM34A LNP1 LNPEP LNPK LNX1 LNX1-AS2 LNX2 LOC100128059 LOC100128079 LOC100128362 LOC100128548 LOC100128601 LOC100128674 LOC100128770 LOC100128939 LOC100128993 LOC100129078 LOC100129434 LOC100129456 LOC100129554
LOC100129607 LOC100129844 LOC100130177 LOC100130331 LOC100130357 LOC100130612 LOC100130731 LOC100130748 LOC100130801 LOC100131041 LOC100131348 LOC100131496 LOC100132280 LOC100133225 LOC100271832 LOC100286962 LOC100287290 LOC100287498 LOC100287808 LOC100287840 LOC100288416 LOC100288484 LOC100288637 LOC100288763 LOC100289230
LOC100289479 LOC100289518 LOC100310782 LOC100418888 LOC100419293 LOC100419318 LOC100419503 LOC100419512 LOC100419572 LOC100419615 LOC100419700 LOC100419716 LOC100419739 LOC100419762 LOC100419928 LOC100419977 LOC100420008 LOC100420066 LOC100420226 LOC100420247 LOC100420298 LOC100420347 LOC100420430 LOC100420514 LOC100420647
LOC100420746 LOC100421142 LOC100421246 LOC100421259 LOC100421273 LOC100421347 LOC100421468 LOC100421622 LOC100421674 LOC100421751 LOC100421775 LOC100422263 LOC100422398 LOC100422399 LOC100422493 LOC100422497 LOC100422519 LOC100422526 LOC100422564 LOC100422587 LOC100505774 LOC100505782 LOC100505942 LOC100506235 LOC100506405
LOC100506444 LOC100506474 LOC100506551 LOC100506929 LOC100507053 LOC100507250 LOC100533628 LOC100533631 LOC100533667 LOC100533679 LOC100533727 LOC100533848 LOC100652758 LOC100652967 LOC100967223 LOC100996437 LOC100996660 LOC101059974 LOC101060000 LOC101060035 LOC101060119 LOC101060164 LOC101926907 LOC101926948 LOC101926956
LOC101926964 LOC101927018 LOC101927143 LOC101927164 LOC101927253 LOC101927259 LOC101927269 LOC101927344 LOC101927377 LOC101927410 LOC101927413 LOC101927414 LOC101927495 LOC101927513 LOC101927551 LOC101927557 LOC101927572 LOC101927588 LOC101927608 LOC101927609 LOC101927657 LOC101927661 LOC101927687 LOC101927702 LOC101927727
LOC101927822 LOC101927825 LOC101927839 LOC101927896 LOC101927993 LOC101928008 LOC101928053 LOC101928093 LOC101928107 LOC101928188 LOC101928389 LOC101928446 LOC101928450 LOC101928516 LOC101928532 LOC101928557 LOC101928565 LOC101928596 LOC101928627 LOC101928708 LOC101928748 LOC101928782 LOC101928796 LOC101928819 LOC101928893
LOC101928894 LOC101928924 LOC101928937 LOC101928940 LOC101928965 LOC101928994 LOC101929104 LOC101929106 LOC101929227 LOC101929268 LOC101929269 LOC101929270 LOC101929408 LOC101929460 LOC101929470 LOC101929494 LOC101929536 LOC101929538 LOC101929566 LOC101929609 LOC101929657 LOC101929698 LOC101929756 LOC102467226 LOC102546299
LOC102606466 LOC102723305 LOC102723324 LOC102723413 LOC102723544 LOC102723566 LOC102723670 LOC102723701 LOC102723834 LOC102723838 LOC102723878 LOC102723944 LOC102724023 LOC102724087 LOC102724135 LOC102724159 LOC102724434 LOC102724479 LOC102724551 LOC102724594 LOC102724684 LOC102724719 LOC102724768 LOC102724877 LOC102724929
LOC105274304 LOC105369147 LOC105369165 LOC105369167 LOC105369187 LOC105369558 LOC105369728 LOC105369885 LOC105369908 LOC105369911 LOC105370024 LOC105370047 LOC105370061 LOC105370103 LOC105370185 LOC105370489 LOC105370532 LOC105370670 LOC105370777 LOC105370791 LOC105370792 LOC105370802 LOC105370921 LOC105370941 LOC105370947
LOC105370969 LOC105371046 LOC105371062 LOC105371079 LOC105371083 LOC105371200 LOC105371240 LOC105371279 LOC105371430 LOC105371712 LOC105371757 LOC105371773 LOC105371856 LOC105371899 LOC105371956 LOC105372143 LOC105372165 LOC105372253 LOC105372295 LOC105372316 LOC105372321 LOC105372424 LOC105372430 LOC105372435 LOC105372441
LOC105372480 LOC105372703 LOC105372705 LOC105372710 LOC105372738 LOC105372988 LOC105373352 LOC105373418 LOC105373496 LOC105373757 LOC105373888 LOC105373953 LOC105373974 LOC105374041 LOC105374088 LOC105374171 LOC105374235 LOC105374308 LOC105374428 LOC105374524 LOC105374655 LOC105374780 LOC105374796 LOC105374901 LOC105374971
LOC105375050 LOC105375070 LOC105375268 LOC105375341 LOC105375344 LOC105375387 LOC105375483 LOC105375523 LOC105375610 LOC105375623 LOC105375635 LOC105375743 LOC105375747 LOC105375750 LOC105375814 LOC105375826 LOC105375851 LOC105375924 LOC105375971 LOC105375992 LOC105376060 LOC105376070 LOC105376292 LOC105376350 LOC105376429
LOC105376588 LOC105376713 LOC105376805 LOC105376892 LOC105377134 LOC105377155 LOC105377261 LOC105377329 LOC105377366 LOC105377543 LOC105377858 LOC105378209 LOC105378242 LOC105378289 LOC105378333 LOC105378482 LOC105378933 LOC105379100 LOC105379109 LOC105379224 LOC105379230 LOC105379311 LOC105379388 LOC107984010 LOC107984399
LOC107984574 LOC107984643 LOC107984948 LOC107985020 LOC107985380 LOC107985432 LOC107985532 LOC107985535 LOC107985876 LOC107986178 LOC107986277 LOC107986337 LOC107986448 LOC107986494 LOC107986768 LOC107986777 LOC107986951 LOC110467523 LOC112267992 LOC112268032 LOC112268136 LOC112268173 LOC112268198 LOC112268270 LOC112268431
LOC115308161 LOC117779438 LOC121725015 LOC122526780 LOC124900175 LOC124900179 LOC124900192 LOC124900193 LOC124900199 LOC124900201 LOC124900207 LOC124900212 LOC124900217 LOC124900220 LOC124900227 LOC124900228 LOC124900229 LOC124900235 LOC124900240 LOC124900246 LOC124900256 LOC124900259 LOC124900266 LOC124900267 LOC124900268
LOC124900270 LOC124900275 LOC124900285 LOC124900291 LOC124900294 LOC124900299 LOC124900305 LOC124900306 LOC124900322 LOC124900329 LOC124900332 LOC124900333 LOC124900339 LOC124900342 LOC124900344 LOC124900361 LOC124900372 LOC124900375 LOC124900379 LOC124900380 LOC124900382 LOC124900399 LOC124900400 LOC124900402 LOC124900406
LOC124900407 LOC124900410 LOC124900414 LOC124900423 LOC124900425 LOC124900426 LOC124900429 LOC124900430 LOC124900433 LOC124900439 LOC124900442 LOC124900449 LOC124900460 LOC124900463 LOC124900469 LOC124900472 LOC124900473 LOC124900476 LOC124900498 LOC124900530 LOC124900533 LOC124900537 LOC124900538 LOC124900542 LOC124900552
LOC124900554 LOC124900558 LOC124900559 LOC124900560 LOC124900561 LOC124900562 LOC124900563 LOC124900637 LOC124900638 LOC124900886 LOC124900887 LOC124900891 LOC124901020 LOC124901122 LOC124901165 LOC124901196 LOC124901355 LOC124901405 LOC124901409 LOC124901449 LOC124901508 LOC124901582 LOC124901619 LOC124901860 LOC124901861
LOC124901990 LOC124902062 LOC124902076 LOC124902081 LOC124902096 LOC124902108 LOC124902280 LOC124902453 LOC124902477 LOC124902595 LOC124902596 LOC124902623 LOC124902629 LOC124902752 LOC124902769 LOC124902826 LOC124902827 LOC124902828 LOC124902847 LOC124902860 LOC124902897 LOC124902923 LOC124902940 LOC124903031 LOC124903074
LOC124903255 LOC124903372 LOC124903398 LOC124903413 LOC124903418 LOC124903420 LOC124903422 LOC124903523 LOC124903567 LOC124903587 LOC124903629 LOC124903667 LOC124903670 LOC124903784 LOC124903852 LOC124903931 LOC124903956 LOC124904039 LOC124904048 LOC124904137 LOC124904152 LOC124904154 LOC124904242 LOC124904380 LOC124904382
LOC124904403 LOC124904411 LOC124904441 LOC124904478 LOC124904522 LOC124904535 LOC124904542 LOC124904544 LOC124904546 LOC124904613 LOC124904631 LOC124904642 LOC124904671 LOC124904686 LOC124904695 LOC124904721 LOC124904769 LOC124904795 LOC124904808 LOC124904812 LOC124904880 LOC124904890 LOC124904917 LOC124905012 LOC124905013
LOC124905040 LOC124905067 LOC124905092 LOC124905119 LOC124905134 LOC124905170 LOC124905176 LOC124905293 LOC124905349 LOC124905716 LOC124906002 LOC124906195 LOC124906209 LOC124906340 LOC124906343 LOC124906346 LOC124906350 LOC124906377 LOC124906379 LOC124906380 LOC124906382 LOC124906551 LOC124906685 LOC124906712 LOC124906892
LOC124907725 LOC124907748 LOC124907878 LOC124907880 LOC124907890 LOC124907913 LOC124907978 LOC124908064 LOC124909376 LOC124909383 LOC124909425 LOC124909446 LOC124909496 LOC127814295 LOC153910 LOC158434 LOC283038 LOC283299 LOC283683 LOC284788 LOC285638 LOC285804 LOC388282 LOC389199 LOC389602
LOC390282 LOC390332 LOC390846 LOC391768 LOC400026 LOC400622 LOC400748 LOC401913 LOC401957 LOC441179 LOC442497 LOC613206 LOC644169 LOC645266 LOC645482 LOC645967 LOC646012 LOC646804 LOC647132 LOC651644 LOC652549 LOC729707 LOC729732 LOC729998 LOC730098
LOC730338 LOC730668 LOC93429 LOC93463 LOH12CR2 LOHAN2 LOLI1 LONP1 LONP2 LONRF1 LONRF2 LONRF2P1 LONRF3 LOX LOXL1 LOXL1-AS1 LOXL2 LOXL2-AS1 LOXL3 LOXL4 LPAL2 LPAR1 LPAR2 LPAR5 LPAR6
LPCAT1 LPCAT2 LPCAT3 LPCAT4 LPGAT1 LPGAT1-AS1 LPIN1 LPIN2 LPIN3 LPL LPO LPP LPP-AS2 LPXN LRAT LRATD1 LRATD2 LRBA LRBA-AS1 LRCH1 LRCH2 LRCH3 LRCH4 LRCOL1 LRFN2
LRFN3 LRFN4 LRG1 LRGUK LRIF1 LRIG1 LRIG2 LRIG2-DT LRIG3 LRIG3-DT LRIT3 LRMDA LRP1 LRP10 LRP11 LRP11-AS1 LRP12 LRP2 LRP2BP LRP2BP-AS1 LRP3 LRP4 LRP4-AS1 LRP5 LRP5L
LRP6 LRP8 LRPAP1 LRPPRC LRR1 LRRC1 LRRC10B LRRC14 LRRC14B LRRC15 LRRC17 LRRC2 LRRC2-AS1 LRRC20 LRRC23 LRRC24 LRRC25 LRRC26 LRRC27 LRRC28 LRRC3 LRRC3-DT LRRC31 LRRC32 LRRC34
LRRC36 LRRC37A3 LRRC37A5P LRRC37A6P LRRC37B LRRC38 LRRC3C LRRC4 LRRC40 LRRC41 LRRC42 LRRC43 LRRC45 LRRC46 LRRC47 LRRC49 LRRC4C LRRC51 LRRC52 LRRC52-AS1 LRRC53 LRRC56 LRRC57 LRRC58 LRRC59
LRRC61 LRRC63 LRRC7 LRRC7-AS1 LRRC70 LRRC71 LRRC73 LRRC74B LRRC75A LRRC75B LRRC77P LRRC78P LRRC8A LRRC8B LRRC8C LRRC8C-DT LRRC8D LRRC8E LRRC9 LRRCC1 LRRD1 LRRFIP1 LRRFIP2 LRRIQ1 LRRIQ3
LRRK1 LRRK2 LRRN2 LRRN3 LRRN4 LRRN4CL LRRTM3 LRSAM1 LRTM1 LRTM3 LRWD1 LSAMP LSG1 LSINCT5 LSM1 LSM10 LSM11 LSM12 LSM14A LSM14B LSM2 LSM3 LSM4 LSM5 LSM6
LSM7 LSM8 LSMEM1 LSP1 LSP1P2 LSP1P4 LSR LSS LST1 LTA4H LTAP1 LTB LTB4R LTB4R2 LTBP1 LTBP2 LTBP3 LTBP4 LTBR LTC4S LTF LTK LTN1 LTO1 LTV1
LUARIS LUC7L LUC7L2 LUC7L3 LUCAT1 LUM LURAP1 LURAP1L LURAP1L-AS1 LUZP1 LXN LY6D LY6E LY6G5B LY6G5C LY6K LY6S-AS1 LY86 LY86-AS1 LY9 LY96 LYAR LYG2 LYL1 LYLDT1
LYN LYNX1 LYPD1 LYPD3 LYPD5 LYPD6 LYPD6B LYPD8 LYPLA1 LYPLA2 LYPLAL1 LYPLAL1-DT LYRM1 LYRM2 LYRM4 LYRM4-AS1 LYRM7 LYRM9 LYSET LYSMD1 LYSMD2 LYSMD3 LYSMD4 LYST LYVE1
LYZ LYZL2 LZIC LZTFL1 LZTR1 LZTS1 LZTS2 LZTS3 M1AP M6PR MAB21L3 MAB21L4 MACC1 MACC1-OT1 MACF1 MACIR MACO1 MACROD1 MACROD2 MACROD2-AS1 MACROD2-IT1 MACROH2A1 MACROH2A2 MAD1L1 MAD2L1
MAD2L1BP MAD2L2 MADCAM1 MADD MAEA MAEL MAF MAF1 MAFA MAFB MAFF MAFG MAFK MAFTRR MAG MAGEA11 MAGEA12 MAGED1 MAGED2 MAGEF1 MAGEH1 MAGI1 MAGI2 MAGI2-AS3 MAGI3
MAGIX MAGOH MAGOH-DT MAGOHB MAGT1 MAHAC MAIP1 MAJIN MAK MAK16 MAL2 MAL2-AS1 MALAT1 MALL MALRD1 MALSU1 MALT1 MALT1-AS1 MAMDC2 MAMDC2-AS1 MAML1 MAML2 MAML3 MAMLD1 MAMSTR
MAN1A1 MAN1A2 MAN1B1 MAN1B1-DT MAN1C1 MAN2A1 MAN2A2 MAN2B1 MAN2B2 MAN2C1 MANBA MANBAL MANCR MANEA MANEA-DT MANEAL MANF MANSC1 MANSC4 MAOA MAOB MAP1A MAP1B MAP1LC3A MAP1LC3B
MAP1LC3B2 MAP1S MAP2 MAP2K1 MAP2K2 MAP2K3 MAP2K4 MAP2K4P1 MAP2K5 MAP2K5-DT MAP2K6 MAP2K7 MAP3K1 MAP3K10 MAP3K11 MAP3K12 MAP3K13 MAP3K14 MAP3K15 MAP3K2 MAP3K2-DT MAP3K20 MAP3K21 MAP3K3 MAP3K4
MAP3K4-AS1 MAP3K5 MAP3K6 MAP3K7 MAP3K7CL MAP3K8 MAP3K9 MAP3K9-DT MAP4 MAP4K1 MAP4K2 MAP4K3 MAP4K3-DT MAP4K4 MAP4K5 MAP6 MAP6D1 MAP7 MAP7-AS1 MAP7D1 MAP7D2 MAP7D3 MAP9 MAPDA MAPK1
MAPK10 MAPK10-AS1 MAPK11 MAPK12 MAPK13 MAPK14 MAPK15 MAPK1IP1L MAPK3 MAPK4 MAPK6 MAPK6-DT MAPK7 MAPK8 MAPK8IP1 MAPK8IP2 MAPK8IP3 MAPK9 MAPK9-DT MAPKAP1 MAPKAPK2 MAPKAPK3 MAPKAPK5 MAPKAPK5-AS1 MAPKBP1
MAPRE1 MAPRE2 MAPRE3 MAPRE3-AS1 MAPT MAPT-IT1 MARCHF1 MARCHF10 MARCHF10-AS1 MARCHF10-DT MARCHF11 MARCHF2 MARCHF3 MARCHF4 MARCHF5 MARCHF6 MARCHF6-DT MARCHF7 MARCHF8 MARCHF9 MARCKS MARCKSL1 MARCOL MARF1 MARK1
MARK2 MARK2P13 MARK2P19 MARK2P5 MARK3 MARK3P1 MARK4 MARS1 MARS2 MARVELD1 MARVELD2 MARVELD3 MASCRNA MASP1 MAST1 MAST2 MAST3 MAST4 MASTL MAT1A MAT2A MAT2B MATCAP1 MATCAP2 MATK
MATN1 MATN1-AS1 MATN2 MATN3 MATR3 MAU2 MAVS MAX MAX-AS1 MAZ MB MB21D2 MBD1 MBD2 MBD3 MBD3L1 MBD4 MBD5 MBD6 MBIP MBL1P MBLAC1 MBLAC2 MBNL1 MBNL1-AS1
MBNL2 MBNL3 MBOAT1 MBOAT2 MBOAT7 MBP MBTD1 MBTPS1 MBTPS2 MC1R MC2R MC3R MC5R MCAM MCAT MCC MCCC1 MCCC2 MCCD1P1 MCEE MCEMP1 MCF2L MCF2L2 MCFD2 MCHR2-AS1
MCIDAS MCL1 MCM10 MCM2 MCM3 MCM3AP MCM3AP-AS1 MCM4 MCM5 MCM6 MCM7 MCM8 MCM8-AS1 MCM9 MCMBP MCMDC2 MCOLN1 MCOLN2 MCOLN3 MCPH1 MCPH1-DT MCRIP1 MCRIP2 MCRS1 MCTP1
MCTP2 MCTS1 MCTS2 MCU MCUB MCUR1 MDC1 MDFI MDFIC MDGA1 MDGA2 MDH1 MDH1B MDH2 MDK MDM2 MDM4 MDN1 MDP1 MDS2 ME1 ME2 ME3 MEA1 MEAF6
MEAK7 MECOM MECOM-AS1 MECP2 MECR MED1 MED10 MED11 MED12 MED12L MED13 MED13L MED14 MED15 MED15P9 MED16 MED17 MED18 MED19 MED20 MED21 MED22 MED23 MED24 MED25
MED26 MED27 MED28 MED28-DT MED29 MED30 MED31 MED4 MED4-AS1 MED6 MED7 MED8 MED9 MEDAG MEF2A MEF2C MEF2C-AS1 MEF2C-AS2 MEF2D MEFV MEG3 MEGF10 MEGF11 MEGF6 MEGF8
MEGF9 MEI1 MEIG1 MEIKIN MEIOB MEIOC MEIS1 MEIS1-AS2 MEIS2 MEIS3 MELK MELTF MELTF-AS1 MEMO1 MEMO1P4 MEN1 MEOX1 MEOX2 MEP1A MEPCE MERTK MESD MESP1 MESP2 MEST
MESTIT1 MESTP3 MET METAP1 METAP1D METAP2 Metazoa_SRP METRN METRNL METTL1 METTL13 METTL14 METTL14-DT METTL15 METTL16 METTL17 METTL18 METTL21A METTL21C METTL22 METTL23 METTL25 METTL25B METTL26 METTL2A
METTL2B METTL3 METTL4 METTL5 METTL6 METTL8 METTL9 MEX3A MEX3B MEX3C MEX3D MFAP2 MFAP3 MFAP4 MFAP5 MFF MFF-DT MFGE8 MFHAS1 MFN1 MFN2 MFNG MFSD1 MFSD11 MFSD12
MFSD2A MFSD2B MFSD6 MFSD8 MGA MGAM MGAT1 MGAT2 MGAT3 MGAT4A MGAT4B MGAT4C MGAT5 MGAT5B MGC16275 MGC27382 MGLL MGME1 MGMT MGP MGRN1 MGST1 MGST2 MGST3 MHENCR
MIA2 MIA2-AS1 MIA3 MIAT MIATNB MIB1 MIB2 MICA MICAL1 MICAL2 MICAL3 MICALL1 MICALL2 MICB MICOS10 MICOS10-DT MICOS13 MICU1 MICU2 MICU3 MID1 MID1IP1 MID2 MIDEAS MIDEAS-AS1
MIDN MIEF1 MIEF2 MIEN1 MIER1 MIER2 MIER3 MIF MIF4GD MIF4GD-DT MIGA1 MIGA2 MIIP MILIP MILR1 MIMS1 MIMS2 MINAR1 MINCR MINDY1 MINDY2 MINDY2-DT MINDY3 MINDY4 MINK1
MINPP1 MIOS MIOX MIP MIPEP MIPEPP3 MIPOL1 MIR1-1HG MIR100HG MIR101-1 MIR106AHG MIR106B MIR1179 MIR1205 MIR1206 MIR1207 MIR1208 MIR1224 MIR1225 MIR1238 MIR124-1HG MIR1245B MIR1249 MIR1250 MIR1251
MIR1255A MIR1258 MIR125B1 MIR125B2 MIR126 MIR1261 MIR1262 MIR1269B MIR1273C MIR1276 MIR1278 MIR1279 MIR1284 MIR1288 MIR1289-1 MIR1293 MIR1294 MIR1299 MIR1302-3 MIR1302-4 MIR1302-6 MIR130A MIR130AHG MIR132 MIR1322
MIR133A1HG MIR1343 MIR137HG MIR140 MIR141 MIR142HG MIR145 MIR146B MIR1470 MIR148A MIR148B MIR149 MIR150 MIR152 MIR153-1 MIR1538 MIR155HG MIR16-1 MIR17HG MIR181A1 MIR181A2HG MIR181B1 MIR181C MIR181D MIR185
MIR188 MIR191 MIR1913 MIR1915 MIR1915HG MIR193A MIR193B MIR193BHG MIR194-1 MIR194-2HG MIR1972-1 MIR1972-2 MIR1976 MIR199A1 MIR199A2 MIR199B MIR200B MIR200C MIR200CHG MIR203A MIR205HG MIR210 MIR210HG MIR211 MIR2113HG
MIR2114 MIR2117HG MIR212 MIR215 MIR218-2 MIR219A1 MIR219A2HG MIR221 MIR223HG MIR2276 MIR22HG MIR2392 MIR23A MIR23B MIR25 MIR27A MIR27B MIR298 MIR300 MIR301A MIR301B MIR30A MIR30B MIR30D MIR3116-2
MIR3120 MIR3121 MIR3122 MIR3123 MIR3124 MIR3128 MIR3131 MIR3134 MIR3137 MIR3138 MIR3141 MIR3142HG MIR3143 MIR3147 MIR3147HG MIR3148 MIR3150BHG MIR3153 MIR3154 MIR3156-1 MIR3160-2 MIR3162 MIR3163 MIR3165 MIR3166
MIR3168 MIR3173 MIR3178 MIR3180-4 MIR3180-5 MIR3181 MIR3185 MIR3187 MIR3188 MIR3189 MIR3190 MIR3193 MIR3195 MIR3199-1 MIR3199-2 MIR31HG MIR3200 MIR3202-2 MIR320A MIR320B1 MIR324 MIR339 MIR33A MIR342 MIR345
MIR34AHG MIR34B MIR34C MIR3609 MIR361 MIR3611 MIR3613 MIR3619 MIR362 MIR3621 MIR3622B MIR3646 MIR3649 MIR3650 MIR3651 MIR3659HG MIR365A MIR365BHG MIR3660 MIR3661 MIR3663 MIR3666 MIR3667 MIR3667HG MIR3668
MIR3671 MIR3672 MIR3678 MIR3680-1 MIR3681HG MIR3684 MIR3689E MIR3689F MIR3690 MIR3691 MIR370 MIR374A MIR375 MIR378A MIR378D1 MIR378D2HG MIR378G MIR378H MIR3909 MIR3912 MIR3913-1 MIR3914-1 MIR3918 MIR3920 MIR3921
MIR3924 MIR3926-1 MIR3926-2 MIR3928 MIR3929 MIR3934 MIR3935 MIR3936 MIR3936HG MIR3939 MIR3945 MIR3945HG MIR3972 MIR3973 MIR3978 MIR409 MIR412 MIR425 MIR4251 MIR4252 MIR4253 MIR4255 MIR4256 MIR4258 MIR4259
MIR4262 MIR4276 MIR4277 MIR4278 MIR4279 MIR4281 MIR4282 MIR4287 MIR4289 MIR4292 MIR4293 MIR4295 MIR4300HG MIR4312 MIR4320 MIR4322 MIR4323 MIR4328 MIR4421 MIR4422HG MIR4423 MIR4425 MIR4427 MIR4428 MIR4434
MIR4435-1 MIR4435-2 MIR4435-2HG MIR4437 MIR4439 MIR4440 MIR4441 MIR4447 MIR4449 MIR4453HG MIR4458HG MIR4460 MIR4465 MIR4466 MIR4470 MIR4473 MIR4474 MIR4475 MIR4477A MIR4479 MIR4482 MIR4483 MIR4484 MIR4487 MIR4488
MIR4490 MIR4491 MIR4492 MIR4494 MIR4495 MIR4497 MIR449C MIR4500HG MIR4502 MIR4503 MIR4505 MIR4506 MIR4510 MIR4512 MIR4513 MIR4515 MIR4519 MIR4520-2 MIR4521 MIR4522 MIR4525 MIR4530 MIR4531 MIR4536-1 MIR4633
MIR4634 MIR4637 MIR4638 MIR4639 MIR4645 MIR4646 MIR4654 MIR4661 MIR4664 MIR4665 MIR4669 MIR4672 MIR4673 MIR4674 MIR4676 MIR4678 MIR4681 MIR4692 MIR4693 MIR4695 MIR4696 MIR4704 MIR4708 MIR4710 MIR4711
MIR4714 MIR4715 MIR4716 MIR4726 MIR4727 MIR4729 MIR4733 MIR4733HG MIR4734 MIR4735 MIR4736 MIR4740 MIR4742 MIR4754 MIR4757 MIR4759 MIR4766 MIR4767 MIR4768 MIR4769 MIR4770 MIR4774 MIR4776-1 MIR4776-2 MIR4777
MIR4783 MIR4787 MIR4795 MIR4797 MIR4799 MIR4802 MIR488 MIR490 MIR491 MIR4999 MIR499A MIR5003 MIR500A MIR503 MIR5087 MIR5089 MIR5091 MIR5093 MIR515-2 MIR5188 MIR5189 MIR518A2 MIR5192 MIR5194 MIR5195
MIR5197 MIR519A1 MIR520B MIR522 MIR532 MIR541 MIR542 MIR543 MIR545 MIR548AA1 MIR548AA2 MIR548AJ1 MIR548AK MIR548AL MIR548AM MIR548AP MIR548AQ MIR548AU MIR548AW MIR548AX MIR548C MIR548D2 MIR548E MIR548H1 MIR548H2
MIR548H3 MIR548H5 MIR548J MIR548M MIR548Z MIR549A MIR550A1 MIR550A2 MIR550B1 MIR553 MIR558 MIR5583-2 MIR5585 MIR5587 MIR5588 MIR563 MIR567 MIR5683 MIR5684 MIR5687 MIR5688 MIR5689HG MIR5690 MIR5691 MIR5692A1
MIR5694 MIR5695 MIR5696 MIR5698 MIR570 MIR5700 MIR5707 MIR5708 MIR572 MIR574 MIR575 MIR5787 MIR581 MIR583 MIR583HG MIR584 MIR585 MIR586 MIR587 MIR589 MIR591 MIR595 MIR596 MIR599 MIR600HG
MIR6068 MIR6070 MIR6076 MIR6080 MIR6083 MIR6085 MIR6089 MIR609 MIR6090 MIR6124 MIR6127 MIR6133 MIR615 MIR616 MIR618 MIR619 MIR623 MIR626 MIR629 MIR634 MIR635 MIR638 MIR649 MIR6500 MIR6503
MIR6504 MIR6505 MIR6507 MIR6508 MIR6509 MIR6512 MIR6515 MIR653 MIR661 MIR6715A MIR6715B MIR6720 MIR6728 MIR6735 MIR6737 MIR6740 MIR6745 MIR6750 MIR6752 MIR6754 MIR6757 MIR6768 MIR6775 MIR6781 MIR6782
MIR6784 MIR6790 MIR6799 MIR6811 MIR6813 MIR6814 MIR6816 MIR6819 MIR6821 MIR6825 MIR6827 MIR6832 MIR6835 MIR6853 MIR6854 MIR6860 MIR6864 MIR6865 MIR6867 MIR6888 MIR6891 MIR6892 MIR7-3 MIR7-3HG MIR7111
MIR7150 MIR7153 MIR7155 MIR759 MIR760 MIR762 MIR762HG MIR7702 MIR7843 MIR7845 MIR7848 MIR7849 MIR7850 MIR7851 MIR7852 MIR7854 MIR7973-1 MIR7973-2 MIR7974 MIR7976 MIR802 MIR8054 MIR8056 MIR8058 MIR8059

Factor: NR3C1 (nuclear receptor subfamily 3 group C member 1)
